Organism: Homo sapiens
Source: Harmonizome dataset GeneRIF Biological Term Annotations
Set type: biological term
Association: gene-biological term associations from literature-supported statements describing functions of genes
Measurement: association by literature curation

Genes (2):
BUD23, NSUN5

Set: wbscr22
Williams Beuren syndrome chromosome region 22. This gene encodes a protein containing a nuclear localization signal and an S-adenosyl-L-methionine binding motif typical of methyltransferases, suggesting that the encoded protein may act on DNA methylation. This gene is deleted in Williams syndrome, a multisystem developmental disorder caused by the deletion of contiguous genes at 7q11.23. Alternatively spliced transcript variants have been found. [provided by RefSeq, Feb 2011] (NCBI Entrez Gene Database, 114049)
